GO term: regulation of Golgi organization
Species: Gallus gallus
Database: Gene Ontology annotations
Description: Any process that modulates the frequency, rate or extent of Golgi organization.
Identifier: GO:1903358
Synonyms: regulation of Golgi organisation
Parent terms: is a regulation of organelle organization
Regulates: regulates Golgi organization
Child terms with annotated genes: regulation of Golgi inheritance (2)
Aspect: biological process
Evidence codes: IBA biological aspect of ancestor; IEA electronic annotation

Genes annotated directly (1):
- PDE4DIP (phosphodiesterase 4D interacting protein): involved in, IBA

Genes annotated directly: involved in, IEA (8):
AKAP9, CAMSAP2, EHD3, RAB33B, RAB43, RBSN, STX18, USP6NL

Further genes annotated to more specific terms (2):
MAP2K1, MAP2K2
